positive regulation of MHC class I biosynthetic process
Canis lupus familiaris, Gene Ontology annotations

Any process that activates or increases the frequency, rate or extent of the chemical reactions and pathways resulting in the formation of MHC class I.

Identifier: GO:0045345
Synonyms: positive regulation of major histocompatibility complex class I biosynthesis; positive regulation of major histocompatibility complex class I biosynthetic process; positive regulation of MHC class I anabolism; positive regulation of MHC class I biosynthesis; positive regulation of MHC class I formation; positive regulation of MHC class I synthesis
Parent terms: is a positive regulation of macromolecule biosynthetic process; is a regulation of MHC class I biosynthetic process
Regulates: positively regulates MHC class I biosynthetic process
Aspect: biological process
Evidence codes: IBA biological aspect of ancestor; IEA electronic annotation

Genes annotated directly (5):
- CIITA (class II major histocompatibility complex transactivator): involved in, IBA; IEA
- HSPH1 (heat shock protein family H (Hsp110) member 1): involved in, IEA
- LOC102157101 (NACHT, LRR and PYD domains-containing protein 12): involved in, IBA; IEA
- NLRC5 (NLR family CARD domain containing 5): involved in, IEA
- NLRP12 (NLR family pyrin domain containing 12): involved in, IBA; IEA
